# rna polymerase ii core promoter sequence-specific dna binding transcription factor activity involved in preinitiation complex assembly

Organism: Homo sapiens
Source: Harmonizome dataset GO Molecular Function Annotations
Set type: molecular function
Association: gene-molecular function associations from curated gene annotations
Measurement: association by literature curation

Interacting selectively and non-covalently with a specific DNA sequence in an RNA polymerase II (Pol II) core promoter, the region composed of the transcription start site and binding sites for transcription factors of the Pol II basal transcription machinery, in order to promote assembly of the transcriptional preinitiation complex (PIC), the formation of which is a prerequisite for transcription from an RNA polymerase II promoter. (Gene Ontology, GO_0001075)

Genes (1):
- DACH1 (dachshund family transcription factor 1)

Link: http://amigo.geneontology.org/amigo/term/GO:0001075
